Organism: Homo sapiens
Source: ChEA3 tissue library, colon
Content: genes co-expressed with the factor in samples of this tissue

Co-expressed genes (300):
ZNF891, PDE11A, CTD-2554C21.2, ZNF675, ZNF774, KCNB1, C2orf92, PLEKHA5, SSTR2, ZNF765, KIAA2012, ZNF527, POU5F2, SCAND2P, UNC80, GTF2IP7, ZNF470, ZNF333, TRMT9B, NANOG, DMAC2L, ZNF383, CCDC30, AKR1B15, ZNF605,
ZFP14, KIF6, PKD1L2, FRRS1L, HNRNPA1P54, ZNF382, PGBD4, ASPA, DRC8, WTIP, FAM228B, MPV17L, CTD-2311M21.2, CYB5R5, ZNF670-ZNF695, CFAP221, KLRD1, TIGD1, ZNF480, GALR1, OLA1P3, ZNF626, FBXL20, MAGI2, PUS7L,
SRGAP1, TEX9, MYCBPAP, SLC7A14, CCDC144A, ZNF562, ZNF814, HTN1, WHAMMP3, GADL1, ZDHHC15, APOL4, CCDC144BP, FAM47E, CLN5, OPRM1, AL023806.1, FGF13, STK33, PRDM5, SCRG1, INTU, RP5-1000K24.2, SLFN12L, FRK,
KIR3DX1, RP11-9J18.1, CCDC122, CFAP251, EFCAB12, LDHAL6CP, SLC1A6, SZT2, ZNF225, NEGR1, EFCAB6, RHD, MCF2L2, ZNF571, CA5B, TCTN1, TOGARAM2, PDE4DIP, ZNF445, KYNU, SPATA6L, SFXN2, ERVW-1, EYS, ZNF813,
PCDHGA8, ZNF493, ZNF471, SLITRK5, LCLAT1, EFCAB3, AC156455.2, RP11-169L17.3, ZSCAN30, ZNF549, ZNF419, ZFP82, SLC16A10, CFLAR, ZNF726, CACNA1A, PLEKHD1, ADAM32, YWHAQP5, ZNF26, USP8, TPTEP1, ARHGAP28, ANKRD20A19P, CYP4F8,
RDH16, MTRFR, NPAP1, RP11-586D19.1, TERB1, SLC47A1, CATSPER2, ZNF529, RP11-58E21.1, TTC34, ZNF268, KCNA7, CYP46A1, NPFFR1, RP11-646I6.3, FAM241A, RP11-74M13.4, DNAH7, ZNF280D, CYP1A2, ZNF788P, TSPAN10, GOLGA8R, SULT1C5P, CFAP69,
ZC3H6, CCDC125, AC008072.1, TTC7B, RSKR, EPPIN, FAM227A, ABCA9, KLF8, CFAP74, DYNAP, CSPG4P12, HTN3, TPTE2P2, RP11-484L7.2, SPTLC3, SLC22A25, RP11-386I23.1, ZNF850, ADGRD2, CFAP92, VWA5B1, ZNF8, KCNC4, ATXN3,
CECR7, STRC, CTCFL, L3MBTL4, MLANA, WHAMMP2, ZNF667, UNC13C, SEC14L6, TYW5, ZNF37BP, SLC19A4P, PCDHA4, PPP5D1P, ZNF780A, DENND2C, SRARP, FAM153B, FBXO15, RPS6KA5, CYP17A1, CFAP107, TMEM116, PXMP4, RP11-453N18.1,
TMEM213, FAM153CP, TMC2, MTO1, C2orf81, ANKRD20A3P, MDM4, SCART1, SAG, ZNF542P, LINC00680, TCF23, ZNF583, ZNF37A, SLC36A2, SLC24A2, ASB3, RILPL1, ESR2, MAS1, CACNB4, OR7D2, LYRM7, GLB1L3, ATP5F1AP10,
ANKRD30BP2, ZNF19, A2ML1, KCNV1, TPH2, DNAL1, MGAT4C, NME7, AP002962.1, GVQW1, CCL16, ST8SIA5, PDE6A, TRAPPC3L, CFL1P1, ZBTB8B, HELB, SIGLEC15, CEP43, C12orf60, RP11-455G16.1, ZNF506, RP11-124L9.2, RP11-307A17.2, PLEKHA1,
SLC4A5, HYDIN, ACOT11, TPRXL, ZC3H11D, ZNF766, ZNF99, C8orf34, TEX35, FTO, INO80C, POTEC, CEACAM22P, TCAF2, LRCH3, TNFRSF9, WDPCP, GRM6, FAM221A, RPAP2, SLC35E3, AGBL1, ADCY2, PGBD2, RRN3P3,
CEP89, SVOP, CCDC38, ZNF568, SRD5A1, PCDHA10, C12orf76, XKR5, CNDP1, CCDC169, ZKSCAN3, LIN28A, TMPRSS11B, KAT7, NXNL2, TRIM73, AC008132.13, NFX1, LRIG2, MIPOL1, KIN, AP003068.18, PLA2G2C, METTL8, ABRAXAS1

Transcription factor: ZNF611 (zinc finger protein 611)
